GO term: cell morphogenesis involved in neuron differentiation
Species: Mus musculus
Database: Gene Ontology annotations
Description: The process in which the structures of a neuron are generated and organized. This process occurs while the initially relatively unspecialized cell is acquiring the specialized features of a neuron.
Identifier: GO:0048667
Synonyms: neuron morphogenesis involved in differentiation
Parent terms: is a cell morphogenesis; part of neuron development
Child terms with annotated genes: auditory receptor cell morphogenesis (30); axonogenesis (399); photoreceptor cell morphogenesis (9); dendrite morphogenesis (90); vestibular receptor cell morphogenesis (2)
Aspect: biological process
Further genes annotated only to more specific terms: 494
Evidence codes: IBA biological aspect of ancestor; IEA electronic annotation; IGI genetic interaction; IMP mutant phenotype; ISO sequence orthology; ISS sequence or structural similarity

Genes annotated directly (15):
- Foxg1 (forkhead box G1): acts upstream of or within, IMP (occurs in inner ear; results in morphogenesis of neuron) PMID:16691564
- Gprin3 (GPRIN family member 3): acts upstream of or within, IMP PMID:31363062
- Hes1 (hes family bHLH transcription factor 1): acts upstream of or within, IGI with Hes3 (results in morphogenesis of dopaminergic neuron) PMID:11500373
- Hexa (hexosaminidase A): acts upstream of or within, IMP PMID:14972652
- Id2 (inhibitor of DNA binding 2): acts upstream of or within, IMP PMID:23264561
- Igsf3 (immunoglobulin superfamily, member 3): acts upstream of or within, IMP PMID:27328461
- Mef2c (myocyte enhancer factor 2C): involved in, IMP PMID:18599437
- Mnx1 (motor neuron and pancreas homeobox 1): acts upstream of or within, IMP PMID:10482234
- Mycbp2 (MYC binding protein 2, E3 ubiquitin protein ligase): acts upstream of or within, IMP (occurs in spinal cord; results in morphogenesis of motor neuron) PMID:18031680
- Ophn1 (oligophrenin 1): involved in, IEA; ISO
- Rb1 (RB transcriptional corepressor 1): acts upstream of or within, IMP (occurs in sensory ganglion; results in morphogenesis of neuron) PMID:7958874 | involved in, IBA
- Slc1a3 (solute carrier family 1 (glial high affinity glutamate transporter), member 3): acts upstream of or within, IMP (occurs in cerebellum; results in morphogenesis of Purkinje cell) PMID:9753165
- Spr (sepiapterin reductase): acts upstream of or within, IMP (results in morphogenesis of dopaminergic neuron) PMID:16532389
- Tbcd (tubulin-specific chaperone d): involved in, ISS; IEA; ISO
- Unk (unkempt family zinc finger): involved in, IBA; IEA; ISO
